# ornithine carbamoyltransferase activity

Organism: Aspergillus nidulans FGSC A4
Source: Gene Ontology annotations
Aspect: molecular function
Evidence codes: IBA biological aspect of ancestor; IEA electronic annotation

Catalysis of the reaction: carbamoyl phosphate + L-ornithine = phosphate + L-citrulline.

Genes annotated directly (1):
- argB (ornithine carbamoyltransferase argB): enables, IBA; IEA

Identifier: GO:0004585
Parent terms: is a carboxyl- or carbamoyltransferase activity
